Cell type: Pericytes, Retina
Species: Macaca fascicularis
Database: singleCellBase
Papers: Molecular Classification and Comparative Taxonomics of Foveal and Peripheral Cells in Primate Retina
Tissue: Retina

Markers, PMID 30712875 (5):
- COL4A1 (collagen type IV alpha 1 chain)
- RGC5
- MGP (matrix Gla protein)
- MYL9 (myosin light chain 9)
- KCNJ8 (potassium inwardly rectifying channel subfamily J member 8)
